Gene set: 5HT2 type receptor mediated signaling pathway
Species: Homo sapiens
Database: Harmonizome dataset PANTHER Pathways
Link: http://www.pantherdb.org/pathway/pathDetail.do?clsAccession=P04374
Set type: pathway
Association: protein-pathway associations from curated pathways
Measurement: association by literature curation

Genes (30):
GNA11 GNA14 GNAQ HTR2A HTR2B HTR2C KCNK3 KCNK9 PLCB1 PLCB2 PLCB3 PLCB4 PLCD1 PLCD4 PLCE1 PLCG1 PLCG2 PLCZ1 PRKCA PRKCB PRKCD PRKCE PRKCG PRKCH PRKCI
PRKCQ PRKCZ SLC18A1 SLC18A2 SLC6A4
